Gene set: negative regulation of intracellular signal transduction (GO:1902532)
Species: Saccharomyces cerevisiae
Database: YeastEnrichr library GO Biological Process 2018
Set type: genes annotated to a Gene Ontology biological process

Genes (13):
LRG1, STE5, HSF1, ROM2, FUS3, NPR2, PHO80, PTC1, IML1, NBP2, SAC7, PHO85, NPR3
